Organism: Homo sapiens
Source: Harmonizome
Biomolecular interactions between metabolites and proteins, such as processing enzymes, curated from literature

## Ambenonium
Genes: ACHE, BCHE

## Lithocholic acid glycine conjugate
Genes: GLYAT, GLYATL1, GLYATL2, GLYATL3, SULT2A1

## D-Limonene
Genes: CYP2C19, CYP2C9

## Octreotide
A homodetic cyclic peptide that has formula C49H66N10O10S2. (Chemical Entities of Biological Interest Ontology, CHEBI_7726)
Genes: MPO, SSTR2

## Diphthine
A quaternary ammonium ion consisting of L-histidine with a 3-(trimethylammonio)-3-carboxypropyl group at the 2-position of the the imidazole ring. (Chemical Entities of Biological Interest Ontology, CHEBI_18054)
Genes: DPH6

## Pentostatin
Genes: ADA

## Lindane
Genes: GABRB1, GLRA1, GLRA2, GLRA3, GLRB

## Chlorothiazide
4H-1,2,4-benzothiadiazine 1,1-dioxide in which the hydrogen at position is substituted by chlorine and that at position 7 is substituted by a sulfonamide group. A diuretic, it is used for treatment of oedema and hypertension. (Chemical Entities of Biological Interest Ontology, CHEBI_3640)
Genes: CA1, CA2, CA4, SLC12A3, SLC22A6

## 1-Hydroxy-6-methoxypyrene
A pyrene that has formula C17H12O2. (Chemical Entities of Biological Interest Ontology, CHEBI_81612)
Genes: HEMK1, METTL2B, METTL6, BUD23

## Voglibose
Genes: MGAM

## 3-Polyprenyl-4-hydroxy-5-methoxybenzoate
Genes: COQ3

## Adapalene
An adamantane that has formula C28H28O3. (Chemical Entities of Biological Interest Ontology, CHEBI_31174)
Genes: RARA, RARB, RARG, RXRA, RXRB, RXRG

## Ecgonine
A tropane alkaloid that consists of tropane bearing carboxy and hydroxy substituents at positions 2 and 3 respectively and having (1R,2R,3S,5S)-configuration. It is both a metabolite of and a precursor to cocaine. (Chemical Entities of Biological Interest Ontology, CHEBI_4743)
Genes: AADAC

## Cyclohexane
An alicyclic hydrocarbon comprising a ring of six carbon atoms; the cyclic form of hexane, used as a raw material in the manufacture of nylon. (Chemical Entities of Biological Interest Ontology, CHEBI_29005)
Genes: PRSS1

## Quinone
Compounds having a fully conjugated cyclic dione structure, such as that of benzoquinones, derived from aromatic compounds by conversion of an even number of -CH= groups into -C(=O)- groups with any necessary rearrangement of double bonds (polycyclic and heterocyclic analogues are included). (Chemical Entities of Biological Interest Ontology, CHEBI_36141)
Genes: AOC2, AOC3, CRYZ, NQO1, NQO2, TYR

## Terlipressin
Genes: AVPR1A, AVPR1B, AVPR2

## Orciprenaline
A racemate composed of equimolar amounts of (R)- and (S)-orciprenaline. Used (as its sulfate salt) to relax the airway muscles and improve breathing for patients suffering from asthma or bronchitis. (Chemical Entities of Biological Interest Ontology, CHEBI_82719)
Genes: ADRB2

## CDP-DG(18:1(11Z)/20:4(8Z,11Z,14Z,17Z))
Genes: CDIPT, CDS1, CDS2, PGS1

## Pseudoephedrine
A secondary amine that has formula C10H15NO. (Chemical Entities of Biological Interest Ontology, CHEBI_51209)
Genes: ADRA1A, ADRA2A, ADRB2, MAOA

## CDP-DG(16:0/18:1(9Z))
Genes: CDIPT, CDS1, CDS2, PGS1

## Olmesartan
A biphenylyltetrazole that has formula C24H26N6O3. (Chemical Entities of Biological Interest Ontology, CHEBI_48416)
Genes: ABCC2, AGTR1, SLCO1B1, SLCO1B3

## sn-glycero-3-Phosphoethanolamine
A glycerophosphatidylethanolamine that has formula C5H14NO6P. (Chemical Entities of Biological Interest Ontology, CHEBI_16929)
Genes: LYPLA1, PLB1, PNPLA6, PNPLA7, TMEM86B

## Nandrolone phenpropionate
A 3-phenylpropionate ester that has formula C27H34O3. (Chemical Entities of Biological Interest Ontology, CHEBI_7468)
Genes: AR, CYP19A1

## Finasteride
An aza-steroid that is a synthetic drug for the treatment of benign prostatic hyperplasia. (Chemical Entities of Biological Interest Ontology, CHEBI_5062)
Genes: AR, CYP2C19, CYP3A4, SRD5A1

## Azelaic acid
An alpha,omega-dicarboxylic acid that is heptane substituted at positions 1 and 7 by carboxy groups. (Chemical Entities of Biological Interest Ontology, CHEBI_48131)
Genes: AKR1D1, SRD5A2, TYR

## Molindone
Genes: CHRM1, DRD2, HTR1A, HTR2A

## Ethylmorphine
Genes: CYP2B6, CYP2D6, CYP3A4, CYP3A7, OPRM1, POR

## Rutin
A rutinoside that is quercetin with the hydroxy group at position C-3 substituted with glucose and rhamnose sugar groups. (Chemical Entities of Biological Interest Ontology, CHEBI_28527)
Genes: AKR1C3, CYP2C8, CYP2C9, CYP2D6, CYP3A4

## Ceftibuten
Genes: SLC15A1, SLC15A2

## 6-Phosphogluconic acid
Genes: H6PD, IDNK, PGD, PGLS


Collection: HMDB Metabolites of Enzymes
